Compound: PMID24915291C38
Species: Homo sapiens
Database: Probes & Drugs

Targets (9):
- BMX (BMX non-receptor tyrosine kinase): inhibitor; biochemical pActivity 9.15
- TXK (TXK tyrosine kinase): inhibitor; biochemical pActivity 8.85
- BTK (Bruton tyrosine kinase): inhibitor; covalent; biochemical pActivity 8.36; cellular pActivity 7.89
- ERBB4 (erb-b2 receptor tyrosine kinase 4): inhibitor; biochemical pActivity 8.48
- ERBB2 (erb-b2 receptor tyrosine kinase 2): inhibitor; biochemical pActivity 8.15
- BLK (BLK proto-oncogene, Src family tyrosine kinase): inhibitor; biochemical pActivity 8.38
- JAK3 (Janus kinase 3): biochemical pActivity 5.2
- TEC (tec protein tyrosine kinase): inhibitor; biochemical pActivity 8.2
- EGFR (epidermal growth factor receptor): inhibitor; biochemical pActivity 8.15
